Phenotype: normal reactive oxygen species level during nitrogen starvation
Species: Schizosaccharomyces pombe
Database: PomBase single-locus phenotype annotations
Description: A cell phenotype in which the amount of reactive oxygen species (ROS) measured in a cell that is subject to nitrogen starvation is normal (i.e. indistinguishable from wild type).
Identifier: FYPO:0004133
Synonyms: normal cellular reactive oxygen species level during nitrogen starvation; normal reactive oxygen species level during nitrogen depletion; normal reactive oxygen species level during nitrogen deprivation; normal ROS level during nitrogen starvation
Parent terms: is a normal level of substance in cell

Genes whose perturbation gives this phenotype (1):
- rad9 (checkpoint clamp complex protein Rad9): rad9+ (wild_type, Overexpression, Substance quantification) PMID:17725619
